Relations of Homo sapiens IFNA7 in curated interaction databases, through Pathway Commons

IFNA7 interacts with HOXA1 (IntAct) [PMID 33179750]; HOXA6 (IntAct) [PMID 33179750]; HOXB4 (IntAct) [PMID 33179750]; IFIT1 (BioGRID) [PMID 33961781]; IFIT3 (BioGRID) [PMID 33961781]; IFNA16 (BioGRID) [PMID 33961781]; IFNA4 (IntAct/BioGRID) [PMID 28514442, 33961781]; IRF2 (IntAct) [PMID 33179750]; IRX6 (IntAct) [PMID 33179750]; ISG15 (BioGRID) [PMID 33961781]; ISL1 (IntAct) [PMID 33179750]; ISL2 (IntAct) [PMID 33179750]; MAFG (IntAct) [PMID 33179750]; NR1H4 (IntAct) [PMID 33179750]; PEX7 (BioGRID) [PMID 33961781]; SCGB1D2 (BioGRID) [PMID 33961781]; TBXT (IntAct) [PMID 33179750]; UBR3 (BioGRID) [PMID 33961781]; VAX2 (IntAct) [PMID 33179750].
IFNA7 is in a complex with IFNAR1 (IntAct) [PMID 12040185, 14681455, 15561601, 23046138, 30936491]; IFNAR2 (IntAct) [PMID 12040185, 14681455, 15561601, 23046138, 30936491]; JAK1 (IntAct) [PMID 12040185, 14681455, 15561601, 23046138, 30936491]; TYK2 (IntAct) [PMID 12040185, 14681455, 15561601, 23046138, 30936491].